Disease: autosomal recessive cutis laxa type 2, classic type
Species: Homo sapiens
Database: GenCC gene-disease validity submissions
Identifier: MONDO:0009054

Genes (3):
- ATP6V0A2 (ATPase H+ transporting V0 subunit a2): strong (autosomal recessive, Genomics England PanelApp); supportive (autosomal recessive, Orphanet) PMID:18157129 PMID:19321599
- ATP6V1A (ATPase H+ transporting V1 subunit A): supportive (autosomal recessive, Orphanet) PMID:28065471
- ATP6V1E1 (ATPase H+ transporting V1 subunit E1): supportive (autosomal recessive, Orphanet) PMID:28065471
